iModulon: Transport iModulon
Species: Pseudomonas syringae pv. tomato DC3000
Database: iModulonDB, dataset modulome
Function: Transport of inorganic ions, amino acids, carbohydrates, and lipids; membrane proteins; carbon starvation protein A; tryptophan synthesis; syringafactin synthesis
Category: Metabolism
Method: independent component analysis of an RNA expression compendium
Expression variance explained: 6.36%

Member genes:
- PSPTO_RS00055: IS91 family transposase [Replication, recombination and repair]
- PSPTO_0062: CitMHS family transporter [Energy production and conversion]
- trpB (PSPTO_0158): tryptophan synthase subunit beta [Amino acid transport and metabolism]
- trpA (PSPTO_0159): tryptophan synthase subunit alpha [Amino acid transport and metabolism]
- PSPTO_0465: GlxA family transcriptional regulator [Transcription]
- PSPTO_0569: autotransporter domain-containing SGNH/GDSL hydrolase family protein [Lipid transport and metabolism]
- PSPTO_0728: aldehyde dehydrogenase [Energy production and conversion]
- PSPTO_0887: carbohydrate ABC transporter permease [Inorganic ion transport and metabolism]
- PSPTO_0888: sugar ABC transporter permease [Inorganic ion transport and metabolism]
- PSPTO_0889: ABC transporter substrate-binding protein [Carbohydrate transport and metabolism]
- PSPTO_1050: TRAP transporter small permease [Carbohydrate transport and metabolism]
- dctP (PSPTO_1051): TRAP transporter substrate-binding protein [Carbohydrate transport and metabolism]
- PSPTO_1054: OprD family porin [Function unknown]
- PSPTO_1150: DUF1329 domain-containing protein [Function unknown]
- PSPTO_1255: amino acid ABC transporter substrate-binding protein [Amino acid transport and metabolism]
- PSPTO_1256: amino acid ABC transporter permease [Inorganic ion transport and metabolism]
- PSPTO_1257: amino acid ABC transporter permease [Inorganic ion transport and metabolism]
- PSPTO_1258: amino acid ABC transporter ATP-binding protein [Amino acid transport and metabolism]
- PSPTO_1292: carbohydrate ABC transporter substrate-binding protein [Carbohydrate transport and metabolism]
- PSPTO_1293: sugar ABC transporter permease [Inorganic ion transport and metabolism]
- PSPTO_1294: carbohydrate ABC transporter permease [Inorganic ion transport and metabolism]
- gltK (PSPTO_1295): ABC transporter ATP-binding protein [Inorganic ion transport and metabolism]
- oprB (PSPTO_1296): carbohydrate porin [Cell wall/membrane/envelope biogenesis]
- PSPTO_1298: D-hexose-6-phosphate mutarotase [Carbohydrate transport and metabolism]
- PSPTO_1596: CsbD family protein
- PSPTO_1624: cation acetate symporter [Function unknown]
- PSPTO_2132: SgcJ/EcaC family oxidoreductase [Function unknown]
- dgoK (PSPTO_2177): 2-dehydro-3-deoxygalactonokinase [Carbohydrate transport and metabolism]
- pcaG (PSPTO_2339): protocatechuate 3,4-dioxygenase subunit alpha [Secondary metabolites biosynthesis, transport, and catabolism]
- PSPTO_2343: OprD family porin [Function unknown]
- PSPTO_2397: SDR family oxidoreductase [Lipid transport and metabolism]
- rbsA-2 (PSPTO_2398): sugar ABC transporter ATP-binding protein [Inorganic ion transport and metabolism]
- rbsB-2 (PSPTO_2399): sugar ABC transporter substrate-binding protein [Carbohydrate transport and metabolism]
- PSPTO_2611: ATP phosphoribosyltransferase regulatory subunit [Translation, ribosomal structure and biogenesis]
- abP (PSPTO_2638): substrate-binding domain-containing protein [Inorganic ion transport and metabolism]
- PSPTO_2639: L-arabinose ABC transporter ATP-binding protein AraG [Inorganic ion transport and metabolism]
- araH (PSPTO_2640): L-arabinose ABC transporter permease AraH [Inorganic ion transport and metabolism]
- uxuB (PSPTO_2703): mannitol dehydrogenase family protein [Carbohydrate transport and metabolism]
- PSPTO_2775: transporter substrate-binding domain-containing protein [Amino acid transport and metabolism]
- syfA (PSPTO_2829): non-ribosomal peptide synthetase [Secondary metabolites biosynthesis, transport, and catabolism]
- syfB (PSPTO_2830): amino acid adenylation domain-containing protein [Secondary metabolites biosynthesis, transport, and catabolism]
- PSPTO_2845: DUF2946 domain-containing protein [Function unknown]
- xylF (PSPTO_3003): D-xylose ABC transporter substrate-binding protein [Carbohydrate transport and metabolism]
- aroF-2 (PSPTO_3027): 3-deoxy-7-phosphoheptulonate synthase [Amino acid transport and metabolism]
- PSPTO_3163: enoyl-CoA hydratase [Lipid transport and metabolism]
- phbA-2 (PSPTO_3164): acetyl-CoA C-acyltransferase [Lipid transport and metabolism]
- PSPTO_3248: ABC transporter substrate-binding protein [Amino acid transport and metabolism]
- PSPTO_3251: ABC transporter ATP-binding protein [Amino acid transport and metabolism]
- PSPTO_3252: ABC transporter ATP-binding protein [Amino acid transport and metabolism]
- PSPTO_3488: ABC transporter permease [Inorganic ion transport and metabolism]
- PSPTO_3489: sugar ABC transporter ATP-binding protein [Inorganic ion transport and metabolism]
- PSPTO_3490: sugar ABC transporter substrate-binding protein [Carbohydrate transport and metabolism]
- PSPTO_3544: aldose 1-epimerase family protein [Carbohydrate transport and metabolism]
- xdhA (PSPTO_3660): xanthine dehydrogenase small subunit [Energy production and conversion]
- xdhB (PSPTO_3661): xanthine dehydrogenase molybdopterin binding subunit [Energy production and conversion]
- PSPTO_RS18945: DUF1534 domain-containing protein
- PSPTO_3735: carbohydrate ABC transporter substrate-binding protein [Carbohydrate transport and metabolism]
- PSPTO_3736: DUF2160 domain-containing protein [Function unknown]
- PSPTO_3737: carbohydrate ABC transporter permease [Inorganic ion transport and metabolism]
- PSPTO_3738: sugar ABC transporter permease [Inorganic ion transport and metabolism]
- PSPTO_3739: ABC transporter ATP-binding protein [Inorganic ion transport and metabolism]
- PSPTO_3740: ABC transporter ATP-binding protein [Inorganic ion transport and metabolism]
- PSPTO_3741: sigma-54-dependent Fis family transcriptional regulator [Transcription]
- oprD (PSPTO_3987): OprD family porin [Function unknown]
- PSPTO_4108: branched-chain amino acid ABC transporter substrate-binding protein [Amino acid transport and metabolism]
- PSPTO_4136: transporter substrate-binding domain-containing protein [Amino acid transport and metabolism]
- PSPTO_4137: ABC transporter permease [Inorganic ion transport and metabolism]
- PSPTO_4138: ABC transporter permease [Inorganic ion transport and metabolism]
- PSPTO_4139: succinylglutamate desuccinylase/aspartoacylase family protein [Function unknown]
- PSPTO_4140: ATP-binding cassette domain-containing protein [Amino acid transport and metabolism]
- PSPTO_4232: tripartite tricarboxylate transporter substrate binding protein [Function unknown]
- PSPTO_4233: tripartite tricarboxylate transporter TctB family protein [Function unknown]
- PSPTO_4234: tripartite tricarboxylate transporter permease [Function unknown]
- PSPTO_4235: AbrB family transcriptional regulator [Function unknown]
- inaA (PSPTO_4371): InaA protein [Signal transduction mechanisms]
- PSPTO_4372: class I SAM-dependent methyltransferase [Secondary metabolites biosynthesis, transport, and catabolism]
- PSPTO_4427: helix-turn-helix domain-containing protein [Transcription]
- PSPTO_4528: helix-turn-helix domain-containing protein [Transcription]
- kdgD (PSPTO_4549): 5-dehydro-4-deoxyglucarate dehydratase [Amino acid transport and metabolism]
- PSPTO_4558: ABC transporter substrate-binding protein [Amino acid transport and metabolism]
- PSPTO_4559: ABC transporter substrate-binding protein [Amino acid transport and metabolism]
- PSPTO_4560: OprD family porin [Function unknown]
- PSPTO_4610: hypothetical protein [Function unknown]
- PSPTO_4611: YncE family protein [Function unknown]
- PSPTO_4613: TDT family transporter [Inorganic ion transport and metabolism]
- PSPTO_4637: YbdD/YjiX family protein [Function unknown]
- cstA (PSPTO_4638): carbon starvation protein A [Signal transduction mechanisms]
- PSPTO_4673: hypothetical protein
- PSPTO_4915: ABC transporter ATP-binding protein [Inorganic ion transport and metabolism]
- livM (PSPTO_4917): high-affinity branched-chain amino acid ABC transporter permease LivM [Inorganic ion transport and metabolism]
- braD (PSPTO_4918): branched-chain amino acid ABC transporter permease [Amino acid transport and metabolism]
- PSPTO_4919: ABC transporter substrate-binding protein [Amino acid transport and metabolism]
- cadA-1 (PSPTO_5279): heavy metal translocating P-type ATPase [Inorganic ion transport and metabolism]
- gabP (PSPTO_5356): GABA permease [Amino acid transport and metabolism]
- PSPTO_5472: HU family DNA-binding protein [Replication, recombination and repair]
